Gene set: MP_INCREASED_NK_CELL_NUMBER
Species: Mus musculus
Database: MSigDB 2026.2.Mm, Mammalian Phenotype Ontology
Description: greater number of lymphocytes that can spontaneously kill a variety of target cells without prior antigenic activation via germline encoded activation receptors, and also regulate immune responses via cytokine release and direct contact with other cells
Exact source: MP:0008044

Members (80):
Cxcr4, Lcp2, Rag1, Ifng, Tmprss6, Rasgrp1, Xpnpep1, Inpp5d, Ncr1, Hdac4, Rhoh, Spink6, Spink14, Tnfrsf10b, Pepd, Ttll11, Sik3, Foxo3, Cd38, Adm, Kctd9, Prkdc, Bcl2l11, Gm36723, Tbx21,
Crx, Bach2, 2810408A11Rik, Fbxw26, Cox14, Galnt18, Prl7d1, Emsy, Cstb, Setx, H2-Q10, Tnfrsf1a, Gmds, Dclre1c, Arpc1b, Stk4, Golga7b, Zscan10, Bahd1, Il18bp, Tnfsf15, Comt, Secisbp2, Dcaf15, Ifngr1,
Lig4, Dock2, Cluh, Itgb7, E2f4, Lif, P2rx5, Ptprc, Cog6, Cxcr2, Tspo, Fas, Asb2, Tnfsf12, Sms, Xpa, Spns2, Tmem127, Il18, Arhgef1, Adap1, Pclaf, Dcaf5, Ncf2, Rras2,
Pgap4, Rhbdd3, Clpp, Uhrf1, Prkcd
